Disease: Pediatric systemic lupus erythematosus
Species: Homo sapiens
Database: Orphanet rare diseases and associated genes
Description: A rare, systemic, autoimmune disease characterized by inflammation in any organ system, with onset prior to adulthood, presenting highly variable clinical manifestations, which usually have a more aggressive course and higher rate of major organ involvement than adult-onset systemic lupus erythematosus, resulting in potential damage to a variety of organs (e.g. the skin, kidneys, lungs, nervous system).
Identifier: ORPHA:93552
Parent terms: is a Inflammatory and autoimmune disease with epilepsy; is a Secondary interstitial lung disease specific to childhood associated with a connective tissue disease; is a Systemic vasculitis associated with glomerulopathy; is a Thrombotic microangiopathy; is a Systemic autoimmune disease; is a Rare pediatric systemic disease

Associated genes (4):
- IRAK1 (interleukin 1 receptor associated kinase 1): major susceptibility factor, PMID:19329491
- SAT1 (spermidine/spermine N1-acetyltransferase 1): disease-causing germline mutation(s) (loss of function), PMID:35977808
- STAT4 (signal transducer and activator of transcription 4): major susceptibility factor, PMID:24023622 PMID:17804842
- SPP1 (secreted phosphoprotein 1): major susceptibility factor, (not yet assessed) PMID:24023622
